microRNA set: ANAPC1
Species: Homo sapiens
Database: miEAA, miRTarBase mature

microRNAs (21):
hsa-miR-4477b, hsa-miR-100-5p, hsa-miR-744-5p, hsa-miR-1226-5p, hsa-let-7b-5p, hsa-miR-484, hsa-miR-1248, hsa-miR-4721, hsa-miR-4668-3p, hsa-miR-183-3p, hsa-miR-1266-3p, hsa-miR-4452, hsa-miR-1237-3p, hsa-miR-548c-3p, hsa-miR-193b-3p, hsa-miR-26b-5p, hsa-miR-6868-3p, hsa-miR-4279, hsa-miR-1976, hsa-miR-3616-3p, hsa-miR-7856-5p
